Organism: Homo sapiens
Source: DisGeNET, all sources
Class: Congenital Abnormality

Score 0.3 or more (1):
- MPL (MPL proto-oncogene, thrombopoietin receptor)

Score below 0.1, mostly text-mined (6):
THPO, RUNX1, CD34, MECOM, HOXA11, IL3

Disease: Congenital amegakaryocytic thrombocytopenia
UMLS: C1327915
